Organism: Drosophila melanogaster
Source: FlyBase phenotype annotations (phenotypic class, or the anatomical structure affected)

Genes whose perturbation gives this phenotype (1):
- CASK (CASK): CASK<β-null> PMID:37805506

Further genes annotated to more specific terms (200):
18w, Abd-B, Abl, Ace, Adar, Adf1, ago, Alh, Ank2, Antp, ap, Arl6IP1, arm, Atg7, atl, beta-Spec, brat, brm, Brr2, Ca-alpha1D, CadN, Cap-D2, caps, cas, caz,
CCKLR-17D1, CCKLR-17D3, Cdk1, CenG1A, ChAT, comm, Con, Cph, cpx, Ctr9, CycA, CycE, CycT, D, DAAM, dap, Dbx, Delta, dimm, Dlic, dnc, dock, Dr, E2f1, Eaat1,
eg, Egfr, elav, ems, en, eve, ex, eya, fand, Fas2, Fas3, fra, ft, futsch, fz, Galphai, gbb, Gbeta13F, gcm, gl, GlcAT-P, glu, GluRIIA, grh, gsb,
gsb-n, gt, gui, hb, Hem, hiw, hkb, if, IKKbeta, ind, insc, jing, jumu, jus, kay, klu, kn, ko, Kr, kuz, l(2)gl, lbe, lbm, lola, Mad,
mam, Marf, mas, mats, mid, mir-8, mira, mod(mdg4), mop, mud, mute, N, nab, NaPi-III, neur, Notum, Nrg, nrm, nub, numb, Nup358, oc, orb2, Pak, Pc,
Pcl, pdm2, pea, Pen, PI31, pins, Pka-R1, PolG1, PolG2, Ppt1, prd, pros, Prp8, Psc, ptc, Ptp52F, pum, pygo, raw, Rca1, Rcc1, Rel, rho, Rho1, ric8a,
RNaseZ, robo1, run, RyR, S, Sarm, sav, SCAR, scat, Sce, Scm, Sema2a, seq, Sh, shot, side, sim, skl, sli, slp1, slp2, Sod2, SoxN, spdo, spt4,
Spt5, sqz, Stacl, stg, sti, Su(H), Surf6, svp, Tace, Tak1, tey, tgo, tin, Tl, trio, tup, Ubx, VAChT, vnd, wg, wit, Wnt5, wor, wts, Ypel

Phenotype: larval CNS neuron
Any neuron that has its soma in the late embryonic or larval central nervous system.
Identifier: FBbt:00059273
Synonyms: embryonic/larval central nervous system neuron; larval central nervous system neuron
Parent terms: is a larval neuron; is a CNS neuron
Child terms with annotated genes: SP1 neuron (5); RP2sib neuron (25); larval serotonergic VNC neuron (4); larval midline neuron (23); larval efferent neuron (127); larval interneuron (100); neurosecretory cell of larval brain (1); larval Leucokinin neuron of the central nervous system (2); larval serotonergic LP1 neuron (1)
